Organism: Homo sapiens
Source: Harmonizome dataset GeneRIF Biological Term Annotations
Set type: biological term
Association: gene-biological term associations from literature-supported statements describing functions of genes
Measurement: association by literature curation

Genes (11):
HSPA1A, S100A4, SERPINF1, AFP, GC, PGLYRP1, GZMA, TNFSF10, IFNG, EGFR, TNF

Gene list: tumoricidal
